Disease: Mucopolysaccharidosis Type IIIA
Species: Homo sapiens
Database: DisGeNET, curated associations
UMLS: C0086647
Class: Disease or Syndrome

Associated genes (4):
- SGSH (N-sulfoglucosamine sulfohydrolase): score 0.80; CTD, GENOMICS_ENGLAND, ORPHANET, UNIPROT; 19 papers
- NAGLU (N-acetyl-alpha-glucosaminidase): score 0.40; CTD; 0 papers
- GNS (glucosamine (N-acetyl)-6-sulfatase): score 0.34; CTD; 1 papers
- HGSNAT (heparan-alpha-glucosaminide N-acetyltransferase): score 0.32; CTD; 0 papers
